Transcription factor: NANOG (Nanog homeobox) (part 2 of 4)
Species: Homo sapiens
Database: TFLink, small- and large-scale evidence

Targets, continued:
EFCAB7, EFCAB8, EFCC1, EFEMP1, EFEMP2, EFHB, EFHC1, EFHC2, EFHD1, EFHD2, EFL1, EFNA1, EFNA3, EFNA4, EFNA5, EFNB1, EFNB2, EFNB3, EFR3A, EFR3B, EFS, EFTUD2, EGF, EGFL6, EGFLAM,
EGFR, EGLN1, EGLN2, EGLN3, EGR1, EGR2, EGR3, EGR4, EHBP1, EHBP1L1, EHD1, EHD2, EHD3, EHD4, EHF, EHHADH, EHMT1, EHMT2, EI24, EID1, EID2, EID2B, EID3, EIF1, EIF1AD,
EIF1AX, EIF1B, EIF2A, EIF2AK1, EIF2AK2, EIF2AK3, EIF2AK4, EIF2B1, EIF2B2, EIF2B3, EIF2B4, EIF2B5, EIF2D, EIF2S1, EIF2S2, EIF2S3, EIF3A, EIF3B, EIF3D, EIF3E, EIF3F, EIF3G, EIF3H, EIF3I, EIF3J,
EIF3K, EIF3L, EIF3M, EIF4A1, EIF4A2, EIF4A3, EIF4B, EIF4E, EIF4E1B, EIF4E2, EIF4E3, EIF4EBP1, EIF4EBP2, EIF4EBP3, EIF4ENIF1, EIF4G1, EIF4G2, EIF4G3, EIF4H, EIF5, EIF5A, EIF5A2, EIF5B, EIF6, EIPR1,
ELAC1, ELAC2, ELAPOR1, ELAPOR2, ELAVL1, ELAVL2, ELAVL3, ELAVL4, ELF1, ELF2, ELF3, ELFN2, ELK1, ELK3, ELK4, ELL, ELL2, ELL3, ELMO1, ELMO3, ELMOD1, ELMOD2, ELMOD3, ELN, ELOA,
ELOB, ELOC, ELOF1, ELOVL1, ELOVL2, ELOVL3, ELOVL4, ELOVL5, ELOVL6, ELOVL7, ELP1, ELP2, ELP3, ELP4, ELP5, ELP6, EMB, EMC1, EMC10, EMC2, EMC3, EMC4, EMC6, EMC7, EMC8,
EMC9, EMD, EME1, EME2, EMG1, EMID1, EMILIN2, EMILIN3, EML1, EML2, EML3, EML5, EML6, EMP2, EMP3, EMSY, EMX1, EMX2, EN1, EN2, ENAH, ENC1, ENDOD1, ENDOG, ENDOU,
ENDOV, ENGASE, ENHO, ENKD1, ENKUR, ENO1, ENO3, ENO4, ENOPH1, ENOSF1, ENOX1, ENOX2, ENPP1, ENPP2, ENPP3, ENPP4, ENPP5, ENSA, ENTPD1, ENTPD2, ENTPD3, ENTPD4, ENTPD5, ENTPD6, ENTPD7,
ENTPD8, ENTR1, ENTREP1, ENTREP2, ENTREP3, ENY2, EOGT, EOLA1, EOLA2, EOMES, EP300, EP400, EP400P1, EPAS1, EPB41, EPB41L1, EPB41L2, EPB41L3, EPB41L4A, EPB41L4B, EPB41L5, EPC1, EPC2, EPCAM, EPDR1,
EPG5, EPHA1, EPHA2, EPHA3, EPHA4, EPHA5, EPHA6, EPHA7, EPHB1, EPHB3, EPHB4, EPHB6, EPHX1, EPHX2, EPHX3, EPM2A, EPM2AIP1, EPN1, EPN2, EPN3, EPO, EPOR, EPRS1, EPS15, EPS15L1,
EPS8, EPS8L1, EPS8L2, EPSTI1, ERAL1, ERAP1, ERBB2, ERBB3, ERBB4, ERBIN, ERC1, ERC2, ERCC1, ERCC2, ERCC3, ERCC4, ERCC5, ERCC6, ERCC6L, ERCC6L2, ERCC8, EREG, ERF, ERFE, ERG,
ERG28, ERGIC1, ERGIC2, ERGIC3, ERH, ERI1, ERI2, ERI3, ERICH1, ERICH3, ERICH6, ERICH6B, ERLEC1, ERLIN1, ERLIN2, ERLN, ERMAP, ERMARD, ERMN, ERMP1, ERN1, ERN2, ERO1A, ERO1B, ERP27,
ERP29, ERP44, ERRFI1, ERV3-1, ERVK3-1, ESAM, ESCO1, ESCO2, ESD, ESF1, ESPL1, ESPN, ESPNL, ESR1, ESR2, ESRP1, ESRP2, ESRRA, ESRRB, ESRRG, ESS2, ESYT1, ESYT2, ESYT3, ETAA1,
ETF1, ETFA, ETFB, ETFBKMT, ETFDH, ETFRF1, ETHE1, ETNK1, ETNK2, ETNPPL, ETS1, ETS2, ETV1, ETV2, ETV3, ETV4, ETV5, ETV6, EVA1A, EVA1C, EVC, EVC2, EVI5, EVI5L, EVL,
EVPL, EVX1, EVX2, EWSR1, EXD1, EXD2, EXD3, EXO1, EXO5, EXOC1, EXOC1L, EXOC2, EXOC3, EXOC3L1, EXOC3L4, EXOC4, EXOC5, EXOC6B, EXOC7, EXOC8, EXOG, EXOSC1, EXOSC10, EXOSC2, EXOSC3,
EXOSC4, EXOSC5, EXOSC6, EXOSC7, EXOSC8, EXOSC9, EXPH5, EXT1, EXT2, EXTL1, EXTL2, EXTL3, EYA1, EYA2, EYA3, EYA4, EYS, EZH1, EZH2, EZR, F10, F11, F11R, F2R, F2RL1,
F2RL2, F3, F5, F8, FA2H, FAABTP, FAAH, FAAH2, FAAP100, FAAP20, FAAP24, FABP5, FABP7, FADD, FADS1, FADS2, FADS3, FAF1, FAF2, FAHD1, FAHD2A, FAIM, FAM107B, FAM110A, FAM110B,
FAM110C, FAM111A, FAM111B, FAM114A1, FAM114A2, FAM117A, FAM117B, FAM120A, FAM120A2P, FAM120AOS, FAM120B, FAM120C, FAM131A, FAM131B, FAM131C, FAM133A, FAM133B, FAM135A, FAM135B, FAM13A, FAM13B, FAM13C, FAM149B1, FAM151B, FAM156A,
FAM161A, FAM161B, FAM162A, FAM162B, FAM163A, FAM163B, FAM167A, FAM168A, FAM168B, FAM169A, FAM171A2, FAM171B, FAM174A, FAM174B, FAM174C, FAM177A1, FAM177B, FAM181B, FAM184A, FAM184B, FAM185A, FAM187A, FAM193A, FAM193B, FAM199X,
FAM204A, FAM20A, FAM20B, FAM216A, FAM217B, FAM219A, FAM219B, FAM220A, FAM221A, FAM221B, FAM222A, FAM222B, FAM227A, FAM227B, FAM228B, FAM229A, FAM229B, FAM234A, FAM234B, FAM240B, FAM241A, FAM241B, FAM24B, FAM32A, FAM3A,
FAM3C, FAM43A, FAM43B, FAM47E, FAM50B, FAM53A, FAM53B, FAM53C, FAM76A, FAM76B, FAM78A, FAM78B, FAM81A, FAM81B, FAM89A, FAM89B, FAM8A1, FAM91A1, FAM9C, FAN1, FANCA, FANCB, FANCC, FANCD2, FANCE,
FANCG, FANCI, FANCL, FANCM, FANK1, FAP, FAR1, FAR2, FARP1, FARP2, FARS2, FARSA, FARSB, FASN, FASTK, FASTKD1, FASTKD2, FASTKD3, FASTKD4, FASTKD5, FAT1, FAT4, FAU, FAXC, FAXDC2,
FBF1, FBH1, FBL, FBLIM1, FBLL1, FBLN1, FBLN2, FBLN5, FBLN7, FBN1, FBN2, FBN3, FBP1, FBRS, FBRSL1, FBXL12, FBXL13, FBXL14, FBXL15, FBXL16, FBXL17, FBXL18, FBXL19, FBXL2, FBXL20,
FBXL3, FBXL4, FBXL5, FBXL6, FBXL7, FBXL8, FBXL9P, FBXO10, FBXO11, FBXO15, FBXO16, FBXO17, FBXO2, FBXO21, FBXO22, FBXO24, FBXO25, FBXO27, FBXO28, FBXO3, FBXO30, FBXO31, FBXO32, FBXO33, FBXO34,
FBXO36, FBXO38, FBXO39, FBXO4, FBXO41, FBXO42, FBXO43, FBXO44, FBXO45, FBXO46, FBXO47, FBXO48, FBXO5, FBXO6, FBXO7, FBXO8, FBXO9, FBXW11, FBXW2, FBXW5, FBXW7, FBXW8, FBXW9, FCF1, FCGRT,
FCHO1, FCHO2, FCHSD1, FCHSD2, FCRLB, FCSK, FDFT1, FDPS, FDX1, FDX2, FDXACB1, FDXR, FECH, FEM1A, FEM1B, FEM1C, FEN1, FER, FER1L5, FERD3L, FERMT1, FERMT2, FERMT3, FERRY3, FEV,
FEZ1, FEZ2, FEZF1, FEZF2, FFAR4, FGD1, FGD3, FGD4, FGD5, FGD6, FGF1, FGF10, FGF11, FGF12, FGF13, FGF14, FGF18, FGF19, FGF2, FGF20, FGF23, FGF3, FGF4, FGF5, FGF7,
FGF8, FGF9, FGFBP3, FGFR1, FGFR1OP2, FGFR2, FGFR3, FGFR4, FGFRL1, FGGY, FGL1, FGL2, FH, FHAD1, FHDC1, FHIP1A, FHIP1B, FHIP2A, FHIP2B, FHIT, FHL1, FHL2, FHOD1, FHOD3, FIBCD1,
FIBP, FICD, FIG4, FIGLA, FIGN, FIGNL1, FIGNL2, FILIP1, FILIP1L, FIMP1, FIP1L1, FIRRM, FIS1, FITM2, FIZ1, FJX1, FKBP10, FKBP11, FKBP14, FKBP15, FKBP1A, FKBP1B, FKBP2, FKBP3, FKBP4,
FKBP5, FKBP7, FKBP8, FKBPL, FKSG62, FKTN, FLACC1, FLAD1, FLCN, FLI1, FLII, FLNC, FLOT1, FLOT2, FLRT2, FLRT3, FLT1, FLT3, FLT3LG, FLVCR1, FLVCR2, FLYWCH1, FLYWCH2, FMC1, FMN1,
FMNL2, FMNL3, FMO4, FMO5, FMR1, FN1, FN3K, FNBP1, FNBP1L, FNBP4, FNDC1, FNDC11, FNDC3A, FNDC3B, FNDC5, FNDC8, FNIP1, FNIP2, FNTA, FNTB, FOCAD, FOS, FOSB, FOSL1, FOSL2,
FOXA1, FOXA2, FOXA3, FOXB1, FOXB2, FOXC1, FOXC2, FOXD1, FOXD2, FOXD3, FOXE1, FOXF1, FOXF2, FOXG1, FOXH1, FOXI2, FOXI3, FOXJ1, FOXJ2, FOXJ3, FOXK2, FOXL1, FOXL2, FOXL2NB, FOXL3,
FOXM1, FOXN2, FOXN3, FOXN4, FOXO1, FOXO3, FOXO4, FOXO6, FOXP1, FOXP2, FOXP4, FOXQ1, FOXRED1, FOXRED2, FPGS, FPGT, FRA10AC1, FRAS1, FRAT1, FRAT2, FREM2, FREM3, FRG1, FRMD3, FRMD4A,
FRMD4B, FRMD5, FRMD6, FRMPD2, FRRS1, FRS2, FRS3, FRY, FRYL, FRZB, FSAF1, FSBP, FSCN1, FSD1, FSD1L, FSIP1, FSIP2, FST, FSTL1, FSTL3, FSTL4, FSTL5, FTCDNL1, FTH1, FTL,
FTO, FTSJ1, FTSJ3, FUBP1, FUBP3, FUCA1, FUCA2, FUNDC1, FUOM, FUS, FUT2, FUT4, FUT7, FUT8, FUT9, FUZ, FXN, FXR1, FXR2, FXYD3, FXYD5, FXYD6, FXYD7, FYB2, FYCO1,
FYN, FYRD1, FYTTD1, FZD1, FZD10, FZD2, FZD3, FZD4, FZD5, FZD6, FZD7, FZD8, FZD9, FZR1, G0S2, G2E3, G3BP1, G3BP2, G6PC1, G6PC3, G6PD, GAA, GAB1, GAB2, GABARAP,
GABARAPL1, GABARAPL2, GABBR1, GABBR2, GABPA, GABPB1, GABPB2, GABRA1, GABRA2, GABRA5, GABRB1, GABRB3, GABRD, GABRE, GABRG1, GABRG3, GABRP, GABRQ, GAD1, GAD2, GADD45A, GADD45B, GADD45G, GADD45GIP1, GADL1,
GAK, GAL3ST1, GAL3ST3, GAL3ST4, GALC, GALE, GALK1, GALK2, GALM, GALNS, GALNT1, GALNT10, GALNT11, GALNT12, GALNT13, GALNT16, GALNT17, GALNT18, GALNT3, GALNT4, GALNT5, GALNT6, GALNT7, GALNT8, GALNT9,
GALR1, GALR2, GALR3, GALT, GAMT, GAN, GANAB, GANC, GAP43, GAPDH, GAPT, GAPVD1, GAR1, GAREM1, GAREM2, GARIN1B, GARIN5A, GARNL3, GARRE1, GARS1, GART, GAS1, GAS2, GAS2L1, GAS2L3,
GAS7, GASK1A, GATA2, GATA3, GATA4, GATA6, GATAD1, GATAD2A, GATAD2B, GATB, GATC, GATD1, GATD3B, GATM, GBA1, GBA2, GBF1, GBGT1, GBP3, GBX2, GCA, GCAT, GCC1, GCC2, GCDH,
GCFC2, GCH1, GCHFR, GCLC, GCLM, GCM2, GCN1, GCNT1, GCNT2, GCSAML, GCSH, GDA, GDAP1, GDAP1L1, GDAP2, GDE1, GDF11, GDF15, GDF3, GDF5, GDF6, GDF7, GDF9, GDI2, GDNF,
GDPD1, GDPD2, GDPD3, GDPD5, GDPGP1, GEM, GEMIN2, GEMIN4, GEMIN5, GEMIN6, GEMIN7, GEMIN8, GEN1, GET1, GET3, GET4, GFAP, GFER, GFI1, GFI1B, GFM1, GFM2, GFOD1, GFOD2, GFPT1,
GFPT2, GFRA1, GFRA2, GFRA3, GFY, GGA1, GGA2, GGA3, GGACT, GGCT, GGCX, GGH, GGN, GGNBP2, GGPS1, GGT7, GHITM, GHRHR, GHSR, GID4, GID8, GIGYF1, GIGYF2, GIMAP4, GIN1,
GINM1, GINS1, GINS3, GINS4, GIPC1, GIPC2, GIPC3, GIPR, GIT1, GIT2, GJA1, GJA3, GJA4, GJA5, GJB2, GJB3, GJB6, GJC1, GJC2, GJC3, GJD2, GK, GK5, GLA, GLB1,
GLB1L, GLB1L2, GLB1L3, GLCCI1, GLCE, GLDC, GLDN, GLE1, GLG1, GLI1, GLI2, GLI3, GLI4, GLIPR1L1, GLIPR1L2, GLIPR2, GLIS1, GLIS2, GLIS3, GLMN, GLMP, GLO1, GLOD4, GLOD5, GLP1R,
GLRA1, GLRA2, GLRA3, GLRB, GLRX, GLRX2, GLRX3, GLRX5, GLS, GLS2, GLT8D1, GLT8D2, GLTP, GLUD1, GLUL, GLYATL1, GLYATL2, GLYR1, GMCL1, GMDS, GMEB1, GMEB2, GMFB, GMFG, GMIP,
GMNC, GMNN, GMPPA, GMPPB, GMPR, GMPR2, GMPS, GNA11, GNA12, GNA13, GNA14, GNAI1, GNAI2, GNAI3, GNAL, GNAQ, GNAS, GNAT2, GNB1, GNB1L, GNB2, GNB4, GNB5, GNG10, GNG11,
GNG12, GNG2, GNG3, GNG4, GNG5, GNG8, GNGT2, GNL1, GNL2, GNL3, GNL3L, GNMT, GNPAT, GNPDA1, GNPDA2, GNPNAT1, GNPTG, GNRH2, GNS, GOLGA1, GOLGA2, GOLGA3, GOLGA4, GOLGA5, GOLGA7,
GOLGA7B, GOLGA8A, GOLGA8B, GOLGB1, GOLIM4, GOLM2, GOLPH3, GOLPH3L, GOLT1A, GOLT1B, GON4L, GON7, GOPC, GORAB, GORASP1, GORASP2, GOSR1, GOSR2, GOT1, GOT1L1, GOT2, GP1BB, GPA33, GPAA1, GPALPP1,
GPAM, GPANK1, GPAT3, GPAT4, GPATCH11, GPATCH2, GPATCH2L, GPATCH3, GPATCH4, GPATCH8, GPBAR1, GPBP1, GPBP1L1, GPC1, GPC2, GPC3, GPC4, GPC5, GPC6, GPCPD1, GPD1L, GPD2, GPER1, GPHA2, GPHN,
GPHRB, GPI, GPKOW, GPLD1, GPM6A, GPM6B, GPN1, GPN2, GPN3, GPNMB, GPR101, GPR107, GPR108, GPR132, GPR135, GPR137, GPR137B, GPR137C, GPR139, GPR141, GPR143, GPR146, GPR148, GPR150, GPR151,
GPR153, GPR155, GPR156, GPR157, GPR158, GPR160, GPR161, GPR162, GPR173, GPR176, GPR180, GPR183, GPR19, GPR20, GPR21, GPR27, GPR3, GPR37, GPR37L1, GPR39, GPR4, GPR6, GPR63, GPR68, GPR75,
GPR78, GPR83, GPR85, GPR87, GPRASP2, GPRASP3, GPRC5A, GPRC5B, GPRC5C, GPRIN2, GPRIN3, GPS1, GPS2, GPSM1, GPSM2, GPSM3, GPT, GPT2, GPX1, GPX2, GPX3, GPX4, GPX7, GPX8, GRAMD1A,
GRAMD1B, GRAMD1C, GRAMD2A, GRAMD2B, GRAMD4, GRB10, GRB14, GRB2, GRB7, GREB1, GREB1L, GREM1, GREM2, GRHL1, GRHL2, GRHL3, GRHPR, GRIA1, GRIA2, GRIA3, GRIA4, GRID1, GRID2, GRIFIN, GRIK2,
GRIK3, GRIK4, GRIK5, GRIN1, GRIN2A, GRIN2B, GRIN2C, GRIN2D, GRIN3A, GRIN3B, GRINA, GRIP1, GRIP2, GRIPAP1, GRK2, GRK4, GRK6, GRM1, GRM2, GRM3, GRM5, GRM7, GRM8, GRN, GRP,
GRPEL1, GRPEL2, GRPR, GRSF1, GRTP1, GRWD1, GRXCR2, GSAP, GSC, GSDMA, GSDMD, GSE1, GSG1L, GSK3A, GSK3B, GSKIP, GSN, GSPT1, GSPT2, GSR, GSS, GSTA2, GSTA3, GSTA4, GSTCD,
GSTK1, GSTM1, GSTM2, GSTM3, GSTM4, GSTO1, GSTO2, GSTP1, GSTZ1, GSX1, GSX2, GTF2A1, GTF2A2, GTF2B, GTF2E1, GTF2E2, GTF2F1, GTF2F2, GTF2H1, GTF2H2C, GTF2H3, GTF2H4, GTF2H5, GTF2I, GTF2IRD1,
GTF3A, GTF3C1, GTF3C2, GTF3C3, GTF3C4, GTF3C5, GTF3C6, GTPBP1, GTPBP2, GTPBP3, GTPBP4, GTPBP6, GTPBP8, GTSE1, GUCD1, GUCY1A1, GUCY1A2, GUCY1B1, GUF1, GUK1, GULP1, GUSB, GVQW3, GXYLT1, GXYLT2,
GYG1, GYG2, GYS1, GZF1, GZMK, H1-0, H1-1, H1-10, H1-2, H1-3, H1-4, H1-5, H2AC11, H2AC12, H2AC14, H2AC20, H2AC21, H2AC25, H2AC4, H2AC6, H2AC7, H2AJ, H2AX, H2AZ1, H2AZ2,
H2BC11, H2BC12, H2BC13, H2BC14, H2BC15, H2BC17, H2BC18, H2BC21, H2BC26, H2BC4, H2BC5, H2BC9, H3-3A, H3C1, H4C1, H6PD, HAAO, HABP4, HACD1, HACD2, HACD3, HACD4, HACE1, HACL1, HACL2,
HADH, HADHA, HADHB, HAGH, HAGHL, HAL, HAND1, HAND2, HAP1, HAPLN1, HAPLN2, HAPLN3, HAPLN4, HAPSTR1, HARBI1, HARS1, HARS2, HAS2, HAS3, HASPIN, HAT1, HAUS1, HAUS2, HAUS3, HAUS4,
HAUS5, HAUS6, HAUS8, HAVCR1, HAX1, HBEGF, HBP1, HBQ1, HBS1L, HCFC1, HCFC1R1, HCFC2, HCN2, HCN4, HCRTR1, HCRTR2, HCST, HDAC1, HDAC10, HDAC11, HDAC3, HDAC4, HDAC5, HDAC6, HDAC7,
HDAC8, HDAC9, HDDC3, HDGF, HDGFL2, HDGFL3, HDHD2, HDHD3, HDHD5, HDIP1, HDLBP, HDX, HEATR1, HEATR5A, HEATR5B, HEATR6, HEBP1, HEBP2, HECA, HECTD1, HECTD2, HECTD3, HECTD4, HECW1, HECW2,
HEG1, HELB, HELLS, HELQ, HELT, HELZ, HELZ2, HEMK1, HEMK2, HENMT1, HEPH, HERC1, HERC3, HERC4, HERC5, HERC6, HERPUD1, HERPUD2, HES1, HES2, HES3, HES4, HES5, HES6, HES7,
HESX1, HEXA, HEXB, HEXD, HEXIM1, HEXIM2, HEY1, HEY2, HEYL, HFM1, HGH1, HGS, HGSNAT, HHAT, HHEX, HHIP, HHIPL1, HIBADH, HIBCH, HIC1, HID1, HIF1A, HIF1AN, HIF3A, HIGD1A,
HIGD2A, HIGD2B, HIKESHI, HILPDA, HINFP, HINT2, HINT3, HIP1, HIP1R, HIPK1, HIPK2, HIPK3, HIRA, HIRIP3, HIVEP1, HIVEP2, HIVEP3, HJURP, HJV, HK1, HK2, HLA-A, HLA-C, HLA-DMA, HLA-DOA,
HLA-DPA1, HLA-DPB1, HLA-DQA1, HLA-DQB2, HLA-DRA, HLCS, HLF, HLTF, HLX, HM13, HMBOX1, HMBS, HMCES, HMCN1, HMCN2, HMG20A, HMG20B, HMGA1, HMGA2, HMGB1, HMGB2, HMGB3, HMGCL, HMGCLL1, HMGCR,
HMGCS1, HMGN1, HMGN2, HMGN3, HMGN4, HMGN5, HMGXB3, HMGXB4, HMMR, HMOX2, HMSD, HMX1, HMX2, HMX3, HNF1B, HNF4G, HNMT, HNRNPA0, HNRNPA1, HNRNPA2B1, HNRNPA3, HNRNPAB, HNRNPC, HNRNPD, HNRNPDL,
HNRNPF, HNRNPH1, HNRNPH2, HNRNPH3, HNRNPK, HNRNPL, HNRNPLL, HNRNPM, HNRNPR, HNRNPU, HNRNPUL1, HNRNPUL2, HNRNPUL2-BSCL2, HOATZ, HOMER1, HOMER2, HOMER3, HOMEZ, HOOK1, HOOK2, HOOK3, HORMAD2, HOXA1, HOXA11, HOXA13,
HOXA2, HOXA3, HOXA4, HOXA5, HOXA6, HOXA7, HOXA9, HOXB1, HOXB13, HOXB2, HOXB3, HOXB4, HOXB5, HOXB6, HOXB7, HOXB8, HOXB9, HOXC10, HOXC12, HOXC13, HOXC4, HOXC5, HOXC6, HOXC9, HOXD1,
HOXD10, HOXD11, HOXD12, HOXD13, HOXD3, HOXD8, HOXD9, HP, HP1BP3, HPCA, HPCAL1, HPCAL4, HPF1, HPGD, HPN, HPRT1, HPS1, HPS3, HPS4, HPS5, HPS6, HPSE, HPSE2, HR, HRH2,
HRH3, HRK, HROB, HS1BP3, HS2ST1, HS3ST1, HS3ST2, HS3ST3A1, HS3ST3B1, HS3ST4, HS3ST5, HS6ST1, HS6ST2, HS6ST3, HSBP1, HSBP1L1, HSCB, HSD11B1L, HSD11B2, HSD17B1, HSD17B10, HSD17B11, HSD17B12, HSD17B14, HSD17B4,
HSD17B6, HSD17B7, HSD17B8, HSDL1, HSDL2, HSF1, HSF2, HSF2BP, HSF4, HSF5, HSP90AA1, HSP90AB1, HSP90B1, HSPA12A, HSPA12B, HSPA13, HSPA14, HSPA1A, HSPA1B, HSPA1L, HSPA2, HSPA4, HSPA4L, HSPA5, HSPA6,
HSPA8, HSPA9, HSPB1, HSPB2-C11orf52, HSPB6, HSPB9, HSPBAP1, HSPBP1, HSPD1, HSPE1, HSPE1-MOB4, HSPG2, HSPH1, HTATIP2, HTATSF1, HTD2, HTR1A, HTR1B, HTR1E, HTR1F, HTR2C, HTR3A, HTR5A, HTR6, HTR7,
HTRA2, HTT, HUNK, HUS1, HUWE1, HVCN1, HYAL2, HYAL3, HYCC1, HYCC2, HYDIN, HYI, HYKK, HYLS1, HYOU1, HYPK, IAH1, IARS1, IARS2, IBA57, IBTK, ICA1, ICA1L, ICAM1, ICAM3,
ICAM5, ICE1, ICE2, ICMT, ID1, ID2, ID3, ID4, IDE, IDH1, IDH2, IDH3A, IDH3B, IDH3G, IDI1, IDNK, IDO1, IDO2, IDUA, IER2, IER3, IER3IP1, IER5, IER5L, IFFO1,
IFFO2, IFI16, IFI6, IFIH1, IFIT3, IFIT5, IFITM1, IFITM2, IFITM3, IFNAR1, IFNAR2, IFNGR1, IFNGR2, IFNK, IFNLR1, IFRD1, IFRD2, IFT122, IFT140, IFT172, IFT20, IFT22, IFT25, IFT27, IFT38,
IFT43, IFT46, IFT52, IFT54, IFT56, IFT57, IFT70A, IFT70B, IFT74, IFT80, IFT81, IFT88, IFTAP, IGDCC3, IGDCC4, IGF1, IGF1R, IGF2, IGF2BP1, IGF2BP2, IGF2BP3, IGF2R, IGFBP2, IGFBP3, IGFBP4,
IGFBP5, IGFBP6, IGFBP7, IGFBPL1, IGFL4, IGFLR1, IGHMBP2, IGLV2-33, IGLV3-12, IGLV5-52, IGLV6-57, IGLV9-49, IGSF1, IGSF11, IGSF3, IGSF8, IGSF9, IGSF9B, IHH, IHO1, IK, IKBIP, IKBKB, IKBKE, IKBKG,
IKZF1, IKZF2, IKZF3, IKZF4, IKZF5, IL10RA, IL10RB, IL11, IL11RA, IL12A, IL12B, IL12RB1, IL12RB2, IL13, IL13RA1, IL15, IL15RA, IL17B, IL17C, IL17RA, IL17RB, IL17RC, IL17RD, IL18R1, IL19,
IL1A, IL1R1, IL1RAP, IL1RAPL1, IL20, IL22RA2, IL23A, IL23R, IL27RA, IL32, IL34, IL4I1, IL5, IL5RA, IL6, IL6R, IL6ST, IL7, ILDR1, ILDR2, ILF2, ILF3, ILK, ILKAP, ILRUN,
IMMP1L, IMMP2L, IMMT, IMP3, IMP4, IMPA1, IMPA2, IMPACT, IMPDH1, IMPDH2, IMPG1, INA, INAFM1, INAFM2, INAVA, INCA1, INCENP, INF2, ING1, ING2, ING3, ING4, ING5, INHA, INHBA,
INHBE, INIP, INKA1, INKA2, INO80, INO80B, INO80B-WBP1, INO80C, INO80D, INO80E, INPP1, INPP4A, INPP4B, INPP5A, INPP5B, INPP5D, INPP5E, INPP5F, INPP5J, INPP5K, INPPL1, INSIG1, INSIG2, INSM1, INSM2,
INSR, INSRR, INSYN1, INSYN2B, INTS1, INTS10, INTS12, INTS13, INTS14, INTS15, INTS2, INTS3, INTS4, INTS5, INTS6, INTS6L, INTS7, INTS8, INTS9, INTU, INVS, IP6K1, IP6K2, IPCEF1, IPMK,
IPO11, IPO13, IPO4, IPO5, IPO7, IPO8, IPPK, IQANK1, IQCB1, IQCC, IQCE, IQCH, IQCJ, IQCJ-SCHIP1, IQCK, IQGAP1, IQGAP2, IQGAP3, IQSEC1, IQSEC2, IQSEC3, IQUB, IRAK1BP1, IRAK2, IRAK3,
IRAK4, IREB2, IRF1, IRF2, IRF2BP1, IRF2BP2, IRF2BPL, IRF3, IRF4, IRF6, IRF7, IRF8, IRF9, IRGQ, IRS1, IRS2, IRS4, IRX1, IRX2, IRX2-DT, IRX3, IRX4, IRX5, IRX6, ISCA1,
ISCA2, ISCU, ISG15, ISG20, ISG20L2, ISL1, ISL2, ISLR2, ISM1, ISM2, ISOC1, ISOC2, IST1, ISX, ISY1, ISYNA1, ITCH, ITFG1, ITFG2, ITGA1, ITGA11, ITGA2, ITGA2B, ITGA3, ITGA4,
ITGA5, ITGA6, ITGA7, ITGA9, ITGAE, ITGAV, ITGB1, ITGB1BP1, ITGB2, ITGB3, ITGB3BP, ITGB4, ITGB5, ITGB6, ITGB7, ITGB8, ITIH5, ITLN2, ITM2C, ITPK1, ITPKB, ITPKC, ITPR1, ITPR2, ITPRID1,
ITPRID2, ITPRIP, ITPRIPL1, ITPRIPL2, ITSN1, ITSN2, IVD, IVNS1ABP, IWS1, IZUMO1, IZUMO2, IZUMO4, JADE1, JADE2, JADE3, JAG1, JAG2, JAGN1, JAK1, JAK2, JAKMIP1, JAKMIP2, JAKMIP3, JAM3, JAML,
JARID2, JDP2, JKAMP, JMJD1C, JMJD4, JMJD6, JMJD7, JMJD8, JMY, JOSD1, JOSD2, JPH1, JPH2, JPH3, JPH4, JPT1, JPT2, JRK, JRKL, JSRP1, JTB, JUN, JUNB, JUND, JUP,
KANK1, KANK2, KANK3, KANK4, KANSL1, KANSL1L, KANSL2, KANSL3, KANTR, KARS1, KAT14, KAT2A, KAT2B, KAT5, KAT6A, KAT6B, KAT7, KAT8, KATNA1, KATNAL1, KATNAL2, KATNB1, KATNBL1, KATNIP, KAZALD1,
KAZN, KBTBD11, KBTBD12, KBTBD2, KBTBD3, KBTBD4, KBTBD6, KBTBD7, KBTBD8, KCMF1, KCNA1, KCNA2, KCNA3, KCNA4, KCNA5, KCNA6, KCNAB1, KCNAB2, KCNAB3, KCNB1, KCNB2, KCNC1, KCNC2, KCNC3, KCNC4,
KCND1, KCND2, KCND3, KCNE3, KCNE4, KCNE5, KCNF1, KCNG1, KCNG3, KCNH1, KCNH2, KCNH3, KCNH5, KCNH6, KCNH7, KCNIP1, KCNIP2, KCNIP4, KCNJ10, KCNJ11, KCNJ13, KCNJ2, KCNJ3, KCNJ5, KCNJ5-AS1,
KCNJ6, KCNK1, KCNK10, KCNK12, KCNK13, KCNK15, KCNK2, KCNK4, KCNK5, KCNMA1, KCNMB2, KCNMB4, KCNN2, KCNN3, KCNQ2, KCNQ3, KCNS1, KCNS3, KCNT1, KCNT2, KCNV1, KCP, KCTD1, KCTD10, KCTD11,
KCTD12, KCTD13, KCTD14, KCTD15, KCTD16, KCTD18, KCTD19, KCTD2, KCTD20, KCTD21, KCTD3, KCTD5, KCTD6, KCTD7, KCTD8, KCTD9, KDELR1, KDELR2, KDF1, KDM1A, KDM1B, KDM2A, KDM2B, KDM3A, KDM3B,
KDM4A, KDM4B, KDM4C, KDM4D, KDM5A, KDM5B, KDM5C, KDM5D, KDM6A, KDM6B, KDM7A, KDM8, KDR, KDSR, KEAP1, KEL, KGD4, KHDC1, KHDC4, KHDRBS1, KHDRBS2, KHK, KHSRP, KIAA0232, KIAA0319,
KIAA0319L, KIAA0408, KIAA0513, KIAA0586, KIAA0753, KIAA0825, KIAA0930, KIAA1143, KIAA1191, KIAA1217, KIAA1328, KIAA1549, KIAA1549L, KIAA1586, KIAA1614, KIAA1671, KIAA1958, KIAA2013, KICS2, KIDINS220, KIF11, KIF12, KIF13A, KIF13B, KIF14,
KIF15, KIF16B, KIF17, KIF18A, KIF18B, KIF19, KIF1A, KIF1B, KIF1C, KIF20A, KIF20B, KIF21A, KIF21B, KIF22, KIF23, KIF26A, KIF26B, KIF27, KIF2A, KIF2C, KIF3A, KIF3B, KIF3C, KIF4A, KIF5A,
KIF5B, KIF5C, KIF7, KIF9, KIFAP3, KIFBP, KIFC1, KIFC2, KIFC3, KIN, KIRREL1, KIRREL3, KISS1R, KIT, KITLG, KIZ, KL, KLC1, KLC2, KLC4, KLF10, KLF11, KLF13, KLF14, KLF15,
KLF16, KLF2, KLF3, KLF4, KLF5, KLF6, KLF7, KLHDC1, KLHDC10, KLHDC2, KLHDC3, KLHDC4, KLHDC7A, KLHDC8A, KLHDC8B, KLHDC9, KLHL11, KLHL12, KLHL15, KLHL17, KLHL18, KLHL2, KLHL20, KLHL21, KLHL22,
KLHL23, KLHL24, KLHL25, KLHL26, KLHL27, KLHL28, KLHL3, KLHL31, KLHL32, KLHL34, KLHL35, KLHL36, KLHL4, KLHL41, KLHL42, KLHL5, KLHL6, KLHL7, KLHL8, KLHL9, KLK10, KLK13, KLK2, KLK8, KLKB1,
KLLN, KLRC4, KLRC4-KLRK1, KLRF2, KLRG1, KLRG2, KLRK1, KMO, KMT2A, KMT2B, KMT2C, KMT2D, KMT2E, KMT5A, KMT5B, KMT5C, KNDC1, KNG1, KNL1, KNOP1, KNSTRN, KNTC1, KPNA1, KPNA2, KPNA3,
KPNA4, KPNA5, KPNA6, KPNB1, KPTN, KRABD2, KRABD3, KRABD4, KRABD5, KRAS, KRCC1, KREMEN1, KRI1, KRIT1, KRR1, KRT10-AS1, KRT18, KRT19, KRT222, KRT38, KRT4, KRT7, KRT75, KRT8, KRTAP13-3,
KRTAP19-5, KRTAP3-1, KRTAP3-3, KRTAP5-5, KRTAP8-1, KRTCAP2, KRTCAP3, KSR1, KSR2, KTI12, KTN1, KXD1, KY, KYAT1, KYAT3, L1CAM, L1TD1, L2HGDH, L3HYPDH, L3MBTL1, L3MBTL2, L3MBTL3, L3MBTL4, LACC1, LACTB,
LACTB2, LAD1, LAGE3, LAMA1, LAMA2, LAMA3, LAMA5, LAMB1, LAMB2, LAMB3, LAMC1, LAMC2, LAMC3, LAMP1, LAMP3, LAMP5, LAMTOR1, LAMTOR2, LAMTOR4, LAMTOR5, LANCL1, LANCL2, LAP3, LAPTM4A, LARGE1,
LARGE2, LARP1, LARP1B, LARP4, LARP4B, LARP6, LARP7, LARS1, LARS2, LAS1L, LASP1, LATS1, LATS2, LAYN, LBH, LBHD1, LBHD2, LBR, LBX1, LBX2, LCA5, LCA5L, LCK, LCLAT1, LCMT1,
LCMT2, LCN8, LCOR, LCORL, LCP1, LCP2, LDAH, LDB1, LDB2, LDHA, LDHAL6A, LDHB, LDHC, LDHD, LDLR, LDLRAD3, LDLRAD4, LDLRAP1, LDOC1, LEF1, LEFTY1, LEFTY2, LEKR1, LEMD1, LEMD2,
LEMD3, LENG1, LENG8, LEO1, LEPR, LEPROT, LEPROTL1, LETM1, LETM2, LETMD1, LFNG, LGALS12, LGALS3BP, LGALS8, LGALSL, LGI1, LGI2, LGI4, LGMN, LGR4, LGR5, LGR6, LGSN, LHB, LHCGR,
LHFPL2, LHFPL3, LHFPL4, LHFPL5, LHPP, LHX1, LHX2, LHX4, LHX5, LHX6, LHX8, LHX9, LIAS, LIAT1, LIFR, LIG1, LIG3, LIG4, LIMA1, LIMCH1, LIMD1, LIMD2, LIMK1, LIMK2, LIMS1,
LIMS2, LIN28A, LIN28B, LIN37, LIN52, LIN54, LIN7B, LIN7C, LIN9, LINC02881, LINC02961, LINC03040, LINC03042, LINGO1, LINS1, LIPA, LIPE, LIPG, LIPT1, LIPT2, LITAF, LIX1, LIX1L, LKAAEAR1, LLGL1,
LLGL2, LLPH, LMAN2, LMAN2L, LMBR1, LMBR1L, LMBRD1, LMBRD2, LMCD1, LMF1, LMF2, LMLN, LMNA, LMNB1, LMNTD2, LMO1, LMO2, LMO3, LMO4, LMO7, LMO7DN, LMOD1, LMTK2, LMTK3, LMX1A,
LMX1B, LNP1, LNPEP, LNPK, LNX1, LNX2, LOC100505841, LOC102723971, LOC112694756, LOC400499, LOC441493, LOC645967, LOC730098, LONP1, LONP2, LONRF1, LOXHD1, LOXL1, LOXL2, LOXL4, LPAR1, LPAR2, LPAR3, LPAR4, LPAR6,
LPCAT1, LPCAT2, LPCAT3, LPCAT4, LPGAT1, LPIN1, LPIN2, LPIN3, LPP, LPXN, LRAT, LRATD1, LRATD2, LRBA, LRCH1, LRCH3, LRCH4, LRFN2, LRFN4, LRFN5, LRIF1, LRIG1, LRIG2, LRIG3, LRIT3,
LRMDA, LRP10, LRP11, LRP12, LRP1B, LRP2, LRP2BP, LRP3, LRP4, LRP6, LRP8, LRPAP1, LRPPRC, LRR1, LRRC1, LRRC10B, LRRC14, LRRC15, LRRC2, LRRC20, LRRC23, LRRC24, LRRC26, LRRC27, LRRC28,
LRRC3, LRRC31, LRRC32, LRRC34, LRRC36, LRRC37A3, LRRC37B, LRRC3B, LRRC4, LRRC40, LRRC41, LRRC42, LRRC43, LRRC45, LRRC46, LRRC47, LRRC49, LRRC4B, LRRC4C, LRRC52, LRRC56, LRRC57, LRRC58, LRRC59, LRRC61,
LRRC63, LRRC7, LRRC71, LRRC73, LRRC74B, LRRC75A, LRRC75B, LRRC8A, LRRC8B, LRRC8C, LRRC8D, LRRC8E, LRRC9, LRRCC1, LRRD1, LRRFIP1, LRRFIP2, LRRIQ1, LRRIQ3, LRRK1, LRRK2, LRRN1, LRRTM1, LRRTM3, LRRTM4,
LRSAM1, LRTOMT, LRWD1, LSAMP, LSG1, LSM1, LSM10, LSM11, LSM12, LSM14A, LSM14B, LSM2, LSM3, LSM4, LSM5, LSM6, LSM7, LSM8, LSP1, LSR, LSS, LTA4H, LTAP1, LTB4R, LTBP1,
LTBP2, LTBP4, LTF, LTN1, LTO1, LTV1, LUC7L, LUC7L2, LUC7L3, LURAP1, LURAP1L, LUZP1, LUZP2, LXN, LY6G5C, LY6G6E, LY75, LYAR, LYN, LYNX1, LYPD1, LYPD3, LYPD5, LYPD6, LYPD6B,
LYPLA1, LYPLA2, LYPLAL1, LYRM1, LYRM2, LYRM4, LYRM7, LYRM9, LYSET, LYSMD1, LYSMD2, LYSMD3, LYSMD4, LYVE1, LZIC, LZTFL1, LZTR1, LZTS1, LZTS2, LZTS3, M1AP, M6PR, MAB21L1, MAB21L2, MAB21L4,
MACC1, MACF1, MACIR, MACO1, MACROD1, MACROD2, MACROH2A1, MACROH2A2, MAD1L1, MAD2L1BP, MAD2L2, MADCAM1, MADD, MAEA, MAF, MAF1, MAFA, MAFB, MAFF, MAFG, MAFK, MAGEB1, MAGEB3, MAGEB4, MAGED1,
MAGED2, MAGEF1, MAGEL2, MAGI1, MAGI2, MAGI3, MAGOH, MAGOHB, MAIP1, MAJIN, MAK, MAK16, MAL, MAL2, MALRD1, MALSU1, MALT1, MAMDC2, MAMDC4, MAML1, MAML2, MAML3, MAN1A1, MAN1A2, MAN1B1,
MAN1C1, MAN2A1, MAN2A2, MAN2B1, MAN2B2, MAN2C1, MANBA, MANBAL, MANEAL, MANF, MANSC1, MAOA, MAP10, MAP1A, MAP1B, MAP1LC3B, MAP1LC3C, MAP1S, MAP2, MAP2K1, MAP2K2, MAP2K3, MAP2K4, MAP2K5, MAP2K6,
MAP2K7, MAP3K1, MAP3K10, MAP3K11, MAP3K12, MAP3K13, MAP3K14, MAP3K15, MAP3K20, MAP3K21, MAP3K3, MAP3K4, MAP3K5, MAP3K6, MAP3K7, MAP3K7CL, MAP3K8, MAP3K9, MAP4, MAP4K1, MAP4K3, MAP4K4, MAP4K5, MAP6D1, MAP7,
MAP7D1, MAP9, MAPDA, MAPK1, MAPK10, MAPK11, MAPK12, MAPK13, MAPK14, MAPK1IP1L, MAPK4, MAPK6, MAPK7, MAPK8, MAPK8IP1, MAPK8IP2, MAPK8IP3, MAPK9, MAPKAP1, MAPKAPK3, MAPKAPK5, MAPKBP1, MAPRE1, MAPRE2, MAPRE3,
MAPT, MARCHF1, MARCHF11, MARCHF2, MARCHF3, MARCHF4, MARCHF5, MARCHF6, MARCHF7, MARCHF8, MARCHF9, MARCKS, MARCKSL1, MARF1, MARK1, MARK2, MARK3, MARK4, MARS1, MARS2, MARVELD1, MARVELD2, MARVELD3, MASP1, MASP2,
MAST1, MAST2, MAST3, MAST4, MASTL, MAT1A, MAT2A, MAT2B, MATCAP1, MATCAP2, MATN2, MATN3, MATR3, MAU2, MAVS, MAX, MAZ, MB21D2, MBD1, MBD2, MBD3, MBD3L1, MBD4, MBD5, MBD6,
MBIP, MBLAC2, MBNL1, MBNL3, MBOAT1, MBOAT2, MBOAT7, MBP, MBTD1, MBTPS1, MBTPS2, MC4R, MC5R, MCAM, MCAT, MCC, MCCC1, MCCC2, MCEE, MCF2, MCF2L, MCF2L2, MCFD2, MCHR1, MCIDAS,
MCL1, MCM10, MCM2, MCM3, MCM3AP, MCM4, MCM5, MCM6, MCM7, MCM8, MCM9, MCMBP, MCMDC2, MCOLN1, MCOLN2, MCOLN3, MCPH1, MCRIP1, MCRIP2, MCTP1, MCTP2, MCTS1, MCU, MCUB, MCUR1,
MDC1, MDFI, MDFIC, MDFIC2, MDGA1, MDGA2, MDH1, MDH1B, MDH2, MDK, MDM2, MDM4, MDN1, MDP1, ME1, ME2, ME3, MEA1, MEAF6, MEAK7, MECOM, MECP2, MECR, MED1, MED10,
MED11, MED12, MED12L, MED13, MED13L, MED14, MED15, MED16, MED17, MED18, MED19, MED20, MED21, MED22, MED23, MED24, MED25, MED26, MED27, MED28, MED29, MED30, MED31, MED4, MED6,
MED8, MED9, MEDAG, MEF2A, MEF2B, MEF2C, MEF2D, MEGF10, MEGF11, MEGF6, MEGF8, MEGF9, MEI1, MEIG1, MEIOC, MEIS1, MEIS2, MEIS3, MELK, MELTF, MEMO1, MEN1, MEOX2, MEPCE, MERTK,
MESD, MESP1, MEST, MET, METAP1, METAP1D, METAP2, METRN, METRNL, METTL1, METTL13, METTL14, METTL15, METTL16, METTL17, METTL18, METTL21A, METTL22, METTL23, METTL24, METTL25, METTL25B, METTL26, METTL2A, METTL2B,
METTL3, METTL4, METTL5, METTL8, METTL9, MEX3A, MEX3B, MEX3C, MEX3D, MFAP1, MFAP2, MFAP3, MFAP3L, MFAP4, MFF, MFGE8, MFHAS1, MFN1, MFN2, MFNG, MFSD1, MFSD11, MFSD12, MFSD2A, MFSD2B,
MFSD6, MFSD6L, MFSD8, MGA, MGAM, MGARP, MGAT1, MGAT2, MGAT4A, MGAT4B, MGAT4D, MGAT5, MGAT5B, MGLL, MGME1, MGMT, MGRN1, MGST1, MGST2, MGST3, MIA2, MIA3, MIB1, MIB2, MICAL2,
MICAL3, MICALL2, MICB, MICOS10, MICOS10-NBL1, MICOS13, MICU1, MICU2, MICU3, MID1, MID1IP1, MIDEAS, MIDN, MIEF1, MIEF2, MIEN1, MIER1, MIER2, MIF, MIF4GD, MIGA1, MIGA2, MIIP, MIMS1, MIMS2,
MINAR1, MINDY1, MINDY2, MINDY3, MINDY4, MINK1, MINPP1, MIOS, MIOX, MIPEP, MIPOL1, MIR1915HG, MIR9-1HG, MIS12, MIS18A, MIS18BP1, MISFA, MISO1, MISP3, MITD1, MITF, MIX23, MIXL1, MKI67, MKKS,
MKLN1, MKNK1, MKNK2, MKRN1, MKRN2, MKS1, MKX, MLC1, MLEC, MLF1, MLF2, MLH1, MLH3, MLLT1, MLLT10, MLLT3, MLLT6, MLNR, MLPH, MLST8, MLX, MLXIP, MLXIPL, MLYCD, MMAA,
MMAB, MMACHC, MMADHC, MMD, MME, MMEL1, MMP10, MMP11, MMP13, MMP15, MMP16, MMP17, MMP19, MMP2, MMP20, MMP23B, MMP24OS, MMP25, MMP26, MMRN2, MMS19, MMS22L, MMUT, MN1, MNAT1,
MND1, MNMIP1, MNS1, MNT, MNX1, MOAP1, MOB1A, MOB1B, MOB3A, MOB3B, MOB4, MOBP, MOCOS, MOCS1, MOCS2, MOCS3, MOGAT1, MOGAT2, MOGAT3, MOGS, MOK, MON1A, MON1B, MON2, MORC2,
MORC3, MORC4, MORF4L1, MORF4L2, MORN1, MORN2, MORN3, MORN4, MORN5, MOSMO, MOSPD2, MOSPD3, MOV10, MPC1, MPC2, MPDU1, MPDZ, MPHOSPH10, MPHOSPH6, MPHOSPH8, MPHOSPH9, MPI, MPLKIP, MPND, MPP1,
MPP2, MPP3, MPP4, MPP7, MPPE1, MPPED2, MPRIP, MPST, MPV17, MPV17L, MPV17L2, MPZ, MPZL2, MPZL3, MRAP2, MRAS, MRC2, MRE11, MREG, MRFAP1, MRFAP1L1, MRGBP, MRI1, MRLN, MRM2,
MRM3, MRNIP, MRO, MROH1, MROH5, MROH8, MRPL1, MRPL10, MRPL11, MRPL12, MRPL13, MRPL14, MRPL15, MRPL16, MRPL17, MRPL18, MRPL19, MRPL2, MRPL20, MRPL21, MRPL22, MRPL24, MRPL27, MRPL28, MRPL3,
MRPL30, MRPL32, MRPL33, MRPL34, MRPL35, MRPL36, MRPL37, MRPL38, MRPL39, MRPL4, MRPL40, MRPL42, MRPL43, MRPL44, MRPL45, MRPL46, MRPL47, MRPL48, MRPL49, MRPL50, MRPL51, MRPL52, MRPL53, MRPL54, MRPL55
